Organism: Homo sapiens
Source: Harmonizome dataset Achilles Cell Line Gene Essentiality Profiles
Set type: cell line
Association: gene-cell line associations by sensitivity of cell line to gene knockdown
Measurement: relative cell proliferation

Increased fitness (148):
P3H1, ETFDH, SIRT2, RNF13, RIMS3, H1-2, CELA2A, BTAF1, ICMT, CTPS2, PRF1, NDUFB8, PECR, BCORL1, TUBB, MADD, RPN1, FAM3C, TSC22D2, ABCA5, OVCA2, LHX5, LIG4, CNDP2, IL7R,
SIN3B, ADAMTS9, RYR2, MMP21, SEMA5A, GGTLC1, HSPA1B, FGF12, BMP2, PRDM5, SLC36A2, RNF146, PCDHB10, RBP4, SIAH3, ATP6V1E2, RABL3, SLITRK5, PRMT6, ZFAND3, CDK6, CLASRP, LRP11, SLC17A2, SPEN,
DNM1P46, ARL9, ITGA7, AKAP14, PEX3, PPP2CA, KCNV1, IL18R1, UCHL3, VIM, HIVEP1, NEK1, IL1R1, MEF2C, FNTA, ADAMTS3, GTF3C1, TRIM33, HCN3, SDK1, D2HGDH, SOX6, ADORA1, ADAM23, G3BP1,
GRM5, GK2, TOX2, PHKA1, CLDN3, H1-9P, CLIC2, CSF2, TUBB4B, ATP6V0A4, DPYS, SYNJ2, MYLIP, ERVFRD-1, ZNF322P1, CLASP2, CABP5, MLC1, ATPAF2, ADHFE1, PPM1A, BCL9L, UBE2G1, PTPN7, ABCA6,
P2RY13, CD4, ALG1, GNPAT, HSPA1A, ZNF747, KIF1B, ATRX, CAPN9, MFSD11, IRF2BP1, KLK8, GSC, P3H2, HDGFL3, ATP6V1B1, FERMT1, ZNF217, SOCS6, OR4D11, OAZ1, SULT2A1, CPSF2, SPATS2L, SKIL,
H3C11, BRD1, CD46, CBL, LAMB3, SAFB, TAS2R4, CPA1, PLA2G2A, PER2, MAN2B1, TAF1A, LHX8, CHD5, SRPRB, KRT73, EIF3H, MAT2B, TMED7-TICAM2, CXCR3, GALNT4, OAT, CLCN1

Decreased fitness (227):
H2BC11, NAA38, ABCC11, ABCD2, USP17L4, HLA-C, EEF1D, BTF3, LSAMP, ADRB3, NUDT7, OR10R2, AP3S2, MFHAS1, AQP3, APOA2, PTGIR, TFB2M, IFNA4, ZNF439, POP5, ANOS1, WWTR1, BTF3L4, GPR65,
CYP2W1, CNOT7, MGP, IFNA8, POLR2J4, CCL26, RAB21, SEPTIN3, ATOH7, IFNA14, SSX8P, KIR2DS5, CTU1, IDH3G, H2AC4, SYT13, OTUD7B, PTDSS2, POLE2, PRDX1, TSPO, ST13P4, TM9SF3, MYO1A, USP17L1,
GAB1, SLC26A1, ATG4B, GPS1, CACNA1I, DYNLL1, IK, SULT4A1, MAP3K7, OR56B1, MAP2K3, CNOT4, RNF152, TGFB1I1, EBP, PCDHB9, CTR9, COMT, FZD3, RAPGEF4, SLC35H1, ATP5MF-PTCD1, CNNM1, SLC34A3, P2RX7,
TPM2, IFNA10, EXOC2, GAPDH, NDUFA8, HNRNPA1L2, CLNS1A, SLC25A27, ACTL8, SLC27A5, GEMIN2, CYP26A1, KNG1, PTP4A2, EXOSC4, IFNA7, DRAP1, UROD, BACH1, USP17L3, PGAM1, PLEKHG3, NT5C1B-RDH14, MAP4K2, KLRC3,
ZNF813, GALNT6, HBG1, GH2, RAB36, TTK, KRT1, ANAPC2, ANAPC16, USP49, FBN2, WNT7B, MPPE1, SMC1A, KIF1C, PDGFRA, TLX1, IRF2BPL, LRRFIP2, ACAT2, POFUT1, NAPG, CRCP, TXNDC5, OPA3,
LSM7, SLC35E1, RERG, MAN2A2, UGT2B28, AGTRAP, HTR2B, TXN, PLPPR1, VAMP7, SPARC, EXOSC8, PVR, CCL8, PCLO, POLRMT, ADD1, CETN3, VN1R5, SHPRH, WNT2B, SPOCK1, PLEKHA5, ST13, KIR3DL2,
S100A4, IFNA17, PSMC2, INSM1, TIMM50, ARHGEF1, PAQR8, SMAD5, COX7B2, ZNF573, CHDH, IFNA16, TBX21, SLC6A20, TAF8, PDE4DIP, MRPL37, FBXW7, KCNE1, ADRA1B, POLDIP3, HPD, COL5A2, DHPS, HUNK,
AXL, GPR142, RBMXL1, ARPIN-AP3S2, SIRT1, CYP2A13, ISCU, DDX51, KCNJ4, LALBA, DMBX1, EFEMP1, OR3A3, PCDHGC3, HBE1, LGR6, NAA10, PDE6A, DNAH5, NRF1, FGG, MKRN3, LPCAT2, ULBP3, FMNL1,
BRCA1, KPNA3, SCAF11, UBB, OR52L1, RNF39, ZNF213, CD3G, ABR, CHRFAM7A, INPP5K, GPR83, CDH3, ZCCHC9, ILF3, RAB40B, LSM2, CASP2, MED9, NDUFAF1, TRIB3, FUBP3, UBR5, RNF141, PHAX,
SLC28A1, ADK

Gene set: OVCAR8
